Organism: Homo sapiens
Source: DisGeNET, curated associations
Class: Disease or Syndrome

Associated genes (5):
- TNF (tumor necrosis factor): score 0.40; CTD; 1 papers
- CXCL8 (C-X-C motif chemokine ligand 8): score 0.34; CTD; 1 papers
- CCL5 (C-C motif chemokine ligand 5): score 0.31; CTD; 1 papers
- STS (steroid sulfatase): score 0.30; CTD; 1 papers
- SULT1E1 (sulfotransferase family 1E member 1): score 0.30; CTD; 1 papers

Disease: Hepatitis, Alcoholic
UMLS: C0019187
